# BUSULFAN

Organism: Homo sapiens
Source: Probes & Drugs

Targets (7):
- ALDH1A1 (aldehyde dehydrogenase 1 family member A1): biochemical pActivity 4.4
- ALOX15 (arachidonate 15-lipoxygenase): biochemical pActivity 4.5
- KDM4E (lysine demethylase 4E): biochemical pActivity 4.6
- LEF: biochemical pActivity 4.6
- LMNA (lamin A/C): biochemical pActivity 6.1
- MMP9 (matrix metallopeptidase 9): cellular pActivity 5.28
- TSHR (thyroid stimulating hormone receptor): biochemical pActivity 4.4
